# regulation of acrosome reaction

Organism: Macaca mulatta
Source: Gene Ontology annotations
Aspect: biological process
Evidence codes: IEA electronic annotation

Any process that modulates the frequency, rate or extent of the acrosome reaction.

Genes annotated directly (1):
- HVCN1 (hydrogen voltage gated channel 1): involved in, IEA

Further genes annotated to more specific terms (9):
- CACNA1H (calcium voltage-gated channel subunit alpha1 H)
- CCDC87 (coiled-coil domain containing 87)
- GLRA1 (glycine receptor alpha 1)
- IQCF1 (IQ motif containing F1)
- LOC717517 (group 10 secretory phospholipase A2)
- PLCB1 (phospholipase C beta 1)
- PRSS37 (serine protease 37)
- ZP3 (zona pellucida glycoprotein 3)
- ZP4 (zona pellucida glycoprotein 4)

Identifier: GO:0060046
Parent terms: is a regulation of reproductive process
Regulates: regulates acrosome reaction
Child terms with annotated genes: positive regulation of acrosome reaction (9)
